LINC02700
Homo sapiens, Enrichr library lncHUB lncRNA Co-Expression

Set type: genes whose expression correlates most with the named gene across public RNA-seq samples
Resource: https://amp.pharm.mssm.edu/lnchub/

Genes (100):
- PATL1 (PAT1 homolog 1, processing body mRNA decay factor)
- CERS3 (ceramide synthase 3)
- INCENP (inner centromere protein)
- KIF20B (kinesin family member 20B)
- SACK1B (scaffolding CK1 anchoring protein B)
- GJB3 (gap junction protein beta 3)
- SAMD9 (sterile alpha motif domain containing 9)
- KRT6C (keratin 6C)
- DENND2C (DENN domain containing 2C)
- TOR4A (torsin family 4 member A)
- BAK1 (BCL2 antagonist/killer 1)
- PKP3 (plakophilin 3)
- CMIP (c-Maf inducing protein)
- SH3RF2 (SH3 domain containing ring finger 2)
- ZDHHC5 (zDHHC palmitoyltransferase 5)
- NRARP (NOTCH regulated ankyrin repeat protein)
- ULBP3 (UL16 binding protein 3)
- MAPK6 (mitogen-activated protein kinase 6)
- CGAS (cyclic GMP-AMP synthase)
- TMEM154 (transmembrane protein 154)
- TNRC18 (trinucleotide repeat containing 18)
- GJB5 (gap junction protein beta 5)
- JUP (junction plakoglobin)
- ULBP2 (UL16 binding protein 2)
- CCKBR (cholecystokinin B receptor)
- HELZ2 (helicase with zinc finger 2)
- SLC38A2 (solute carrier family 38 member 2)
- ADAMTSL5 (ADAMTS like 5)
- SLC9A1 (solute carrier family 9 member A1)
- MICALL1 (MICAL like 1)
- AMMECR1 (AMMECR nuclear protein 1)
- PKP1 (plakophilin 1)
- TMOD3 (tropomodulin 3)
- ITGA6 (integrin subunit alpha 6)
- FAT2 (FAT atypical cadherin 2)
- SACK1G (scaffolding CK1 anchoring protein G)
- PERP (p53 apoptosis effector related to PMP22)
- PANX1 (pannexin 1)
- SLC2A3 (solute carrier family 2 member 3)
- KRT14 (keratin 14)
- TRPV3 (transient receptor potential cation channel subfamily V member 3)
- GRIN2D (glutamate ionotropic receptor NMDA type subunit 2D)
- EPPK1 (epiplakin 1)
- SERPINB5 (serpin family B member 5)
- DSP (desmoplakin)
- DDX21 (DExD-box helicase 21)
- DUSP7 (dual specificity phosphatase 7)
- KRT6A (keratin 6A)
- AHNAK2 (AHNAK nucleoprotein 2)
- KLF3 (KLF transcription factor 3)
- CEP170B (centrosomal protein 170B)
- TENM2 (teneurin transmembrane protein 2)
- CDCP1 (CUB domain containing protein 1)
- BNC1 (basonuclin zinc finger protein 1)
- DSG3 (desmoglein 3)
- TRIM29 (tripartite motif containing 29)
- FBXL18 (F-box and leucine rich repeat protein 18)
- CRYBG2 (crystallin beta-gamma domain containing 2)
- LAD1 (ladinin 1)
- MCU (mitochondrial calcium uniporter)
- PLEC (plectin)
- PCNX3 (pecanex 3)
- SLC10A6 (solute carrier family 10 member 6)
- KRT6B (keratin 6B)
- C6orf132 (chromosome 6 open reading frame 132)
- MKI67 (marker of proliferation Ki-67)
- BMAL2 (basic helix-loop-helix ARNT like 2)
- TNS4 (tensin 4)
- ADGRF4 (adhesion G protein-coupled receptor F4)
- BICD2 (BICD cargo adaptor 2)
- LAMA3 (laminin subunit alpha 3)
- KLF5 (KLF transcription factor 5)
- FSCN1 (fascin actin-bundling protein 1)
- CEP55 (centrosomal protein 55)
- CLCA2 (chloride channel accessory 2)
- RPS6KA4 (ribosomal protein S6 kinase A4)
- SMURF1 (SMAD specific E3 ubiquitin protein ligase 1)
- EXT1 (exostosin glycosyltransferase 1)
- LAMB3 (laminin subunit beta 3)
- ZBTB7A (zinc finger and BTB domain containing 7A)
- COL17A1 (collagen type XVII alpha 1 chain)
- CAPN1 (calpain 1)
- PLSCR2 (phospholipid scramblase 2)
- PPP4R1 (protein phosphatase 4 regulatory subunit 1)
- FZD5 (frizzled class receptor 5)
- RCOR1 (REST corepressor 1)
- NECTIN1 (nectin cell adhesion molecule 1)
- DSC3 (desmocollin 3)
- SACK1H (scaffolding CK1 anchoring protein H)
- PPP1R13L (protein phosphatase 1 regulatory subunit 13 like)
- BCL9L (BCL9 like)
- DDIAS (DNA damage induced apoptosis suppressor)
- PLCB3 (phospholipase C beta 3)
- INAVA (innate immunity activator)
- EFNB1 (ephrin B1)
- GJB4 (gap junction protein beta 4)
- ITGB4 (integrin subunit beta 4)
- ELF4 (E74 like ETS transcription factor 4)
- CKAP2L (cytoskeleton associated protein 2L)
- MEAK7 (MTOR associated protein MEAK7)
